Transcription factor: SMB (AT1G79580) (part 1 of 4)
Species: Arabidopsis thaliana
Database: AGRIS AtRegNet

DAP-seq targets, PMID 27203113 (11402):
2-Cys Prx B, 3BETAHSD/D1, 3xHMG-box1, 4CL1, 4CL2, 4CL3, 4CL5, 4CL8, 5-FCL, 5PTASE11, 5PTase12, 5PTase14, A/N-InvC, A/N-InvD, A/N-InvF, A7, AAE12, AAE15, AAH, AAK6, AAO2, AAP1, AAP3, AAP4, AAP6,
AAR3, AAT, AATP1, ABA3, ABAP1, ABC4, ABCA1, ABCA12, ABCA2, ABCA3, ABCA4, ABCA5, ABCA6, ABCA7, ABCA8, ABCA9, ABCB1, ABCB11, ABCB12, ABCB13, ABCB14, ABCB15, ABCB17, ABCB18, ABCB19,
ABCB2, ABCB20, ABCB21, ABCB3, ABCB7, ABCB9, ABCC1, ABCC10, ABCC11, ABCC12, ABCC13, ABCC14, ABCC2, ABCC3, ABCC4, ABCC6, ABCC7, ABCD1, ABCD2, ABCE3, ABCF4, ABCG1, ABCG10, ABCG11, ABCG12,
ABCG13, ABCG15, ABCG16, ABCG17, ABCG18, ABCG19, ABCG2, ABCG23, ABCG25, ABCG26, ABCG29, ABCG31, ABCG33, ABCG35, ABCG38, ABCG39, ABCG4, ABCG41, ABCG42, ABCG6, ABCG8, ABCG9, ABCI12, ABCI14, ABCI16,
ABCI9, ABF4, ABH1, ABI1, ABI2, ABI4, ABIL1, ABIL3, ABO1, ABO3, ABO5, ABO6, ABS2, ACA11, ACA2, ACA8, ACA9, ACAT2, ACBP1, ACBP3, ACC1, ACC2, ACD1, ACD2, ACD5,
ACHT3, ACHT4, ACL5, ACLA-2, ACLB-2, ACO2, ACOS5, ACP1, ACP4, ACR3, ACR7, ACR8, ACS, ACS11, ACS2, ACS4, ACS5, ACS7, ACS8, ACS9, ACT12, ACT4, ACT7, ACT9, ACX2,
ACX5, ACX6, ACYB-2, ADAP, ADC2, ADF4, ADF5, ADF6, ADF9, ADK1, ADL6, ADPG1, ADR1, ADR1-L2, ADS1, ADS4, ADSS, ADT4, ADT5, AE7, AFB2, AFO, AFP3, AG, AGAL2,
AGC1.5, AGC1.7, AGC2-1, AGD1, AGD13, AGD15, AGD8, AGD9, AGF1, AGK2, AGL102, AGL103, AGL105, AGL12, AGL18, AGL21, AGL23, AGL30, AGL38, AGL41, AGL44, AGL48, AGL50, AGL51, AGL52,
AGL55, AGL56, AGL6, AGL77, AGL79, AGL8, AGL82, AGL83, AGL86, AGL87, AGL89, AGL94, AGL95, AGL97, AGL99, AGO3, AGO7, AGO9, AGP1, AGP12, AGP14, AGP16, AGP18, AGP19, AGP2,
AGP21, AGP22, AGP25, AGP27, AGP3, AGP41, AGP5, AGP6, AGP9, AGT, AGT3, AHL1, AHL18, AHL22, AIB, AIG1, AIL5, AIRP1, AIRP2, AK-HSDH I, AKN2, AKR4C11, AL3, AL7, ALA2,
ALATS, ALB4, ALDH10A8, ALDH2B4, ALDH3F1, ALDH3H1, ALDH5F1, ALE2, ALF4, ALF5, ALG10, ALMT1, ALMT9, ALN, ALP, ALPHA DOX2, ALPHA-SNAP1, ALS3, ALY1, ALY2, ALY3, AME3, AMR1, AMSH3, AMT1;3,
AMT1;4, AMT2, AMY1, AMY2, AMY3, AN, ANAC026, ANAC087, ANK, ANNAT3, ANNAT4, ANNAT7, ANX2, AO, AO1, AO4, AOR, AOS, AOX1A, AOX1B, AOX1C, AOX2, AP19, AP4.3A, APC1,
APC11, APEM9, APG5, APG8A, APG9, APK2A, APK2B, APL, APO2, APRR2, APRR4, APRR6, APRR8, APS2, APT4, APT5, APTX, APX3, APX5, APX6, APY1, AR192, AR781, ARA12, ARAB-1,
ARABIDILLO-1, ARAC5, ARAD2, ARCK1, ARD3, ARD4, ARF1, ARF10, ARF11, ARF16, ARF19, ARF23, ARF4, ARFA1D, ARFA1F, ARFB1A, ARG1, ARGAH1, ARI10, ARI11, ARI12, ARI13, ARI14, ARI16, ARI4,
ARI5, ARI6, ARI8, ARI9, ARL1, ARL2, ARLA1B, ARO1, ARO2, ARO3, ARO4, ARP2, ARP9, ARPC1A, ARPC1B, arpc2b, ARPC3, ARR11, ARR4, ARR6, ARR7, ARR9, ARV1, ARV2, AS2,
ASD2, ASE2, ASE3, ASG2, ASHH3, ASHR2, ASL1, ASML2, ASN3, ASP3, ASPG1, ASPGA1, ASPGB1, AST91, ASY3, AT-HSFA5, AT-IE, AT1G01080, AT1G01130, AT1G01180, AT1G01240, AT1G01305, AT1G01320, AT1G01390, AT1G01453,
AT1G01500, AT1G01540, AT1G01570, AT1G01630, AT1G01660, AT1G01670, AT1G01730, AT1G01770, AT1G02020, AT1G02070, AT1G02380, AT1G02460, AT1G02470, AT1G02540, AT1G02570, AT1G02575, AT1G02630, AT1G02650, AT1G02670, AT1G02710, AT1G02760, AT1G02770, AT1G02830, AT1G02990, AT1G03010,
AT1G03020, AT1G03050, AT1G03070, AT1G03103, AT1G03106, AT1G03230, AT1G03320, AT1G03365, AT1G03390, AT1G03400, AT1G03440, AT1G03457, AT1G03506, AT1G03515, AT1G03520, AT1G03540, AT1G03580, AT1G03610, AT1G03620, AT1G03660, AT1G03670, AT1G03720, AT1G03730, AT1G03740, AT1G03920,
AT1G03990, AT1G04030, AT1G04150, AT1G04230, AT1G04280, AT1G04350, AT1G04360, AT1G04380, AT1G04425, AT1G04457, AT1G04500, AT1G04501, AT1G04540, AT1G04570, AT1G04670, AT1G04680, AT1G04684, AT1G04720, AT1G04840, AT1G04890, AT1G04910, AT1G04990, AT1G05020, AT1G05040, AT1G05085,
AT1G05270, AT1G05280, AT1G05320, AT1G05370, AT1G05510, AT1G05540, AT1G05562, AT1G05615, AT1G05670, AT1G05675, AT1G05700, AT1G05785, AT1G05805, AT1G05840, AT1G05860, AT1G05870, AT1G05920, AT1G05960, AT1G05990, AT1G06020, AT1G06090, AT1G06100, AT1G06148, AT1G06170, AT1G06330,
AT1G06340, AT1G06500, AT1G06645, AT1G06750, AT1G06860, AT1G06890, AT1G06900, AT1G06923, AT1G06930, AT1G06990, AT1G07050, AT1G07120, AT1G07190, AT1G07220, AT1G07500, AT1G07520, AT1G07560, AT1G07710, AT1G07740, AT1G07747, AT1G07850, AT1G07920, AT1G08040, AT1G08125, AT1G08160,
AT1G08315, AT1G08340, AT1G08400, AT1G08410, AT1G08790, AT1G08800, AT1G08890, AT1G08910, AT1G08940, AT1G09010, AT1G09110, AT1G09170, AT1G09176, AT1G09195, AT1G09220, AT1G09300, AT1G09310, AT1G09370, AT1G09400, AT1G09410, AT1G09645, AT1G09650, AT1G09660, AT1G09680, AT1G09794,
AT1G09812, AT1G09820, AT1G09870, AT1G09880, AT1G09920, AT1G09935, AT1G10040, AT1G10090, AT1G10110, AT1G10140, AT1G10180, AT1G10190, AT1G10220, AT1G10310, AT1G10340, AT1G10380, AT1G10385, AT1G10400, AT1G10417, AT1G10455, AT1G10490, AT1G10530, AT1G10610, AT1G10690, AT1G10750,
AT1G10810, AT1G10820, AT1G10880, AT1G10980, AT1G11020, AT1G11040, AT1G11070, AT1G11090, AT1G11100, AT1G11110, AT1G11125, AT1G11145, AT1G11160, AT1G11170, AT1G11200, AT1G11230, AT1G11240, AT1G11265, AT1G11270, AT1G11330, AT1G11362, AT1G11380, AT1G11410, AT1G11440, AT1G11520,
AT1G11572, AT1G11608, AT1G11620, AT1G11655, AT1G11670, AT1G11710, AT1G11770, AT1G11800, AT1G11803, AT1G11810, AT1G11850, AT1G11860, AT1G11880, AT1G11905, AT1G11930, AT1G11940, AT1G11960, AT1G11990, AT1G12000, AT1G12030, AT1G12080, AT1G12100, AT1G12170, AT1G12180, AT1G12211,
AT1G12230, AT1G12244, AT1G12290, AT1G12320, AT1G12330, AT1G12380, AT1G12390, AT1G12440, AT1G12460, AT1G12500, AT1G12540, AT1G12600, AT1G12620, AT1G12650, AT1G12730, AT1G12845, AT1G12855, AT1G12870, AT1G12930, AT1G12938, AT1G12960, AT1G12990, AT1G13000, AT1G13050, AT1G13130,
AT1G13195, AT1G13200, AT1G13310, AT1G13360, AT1G13370, AT1G13380, AT1G13410, AT1G13470, AT1G13485, AT1G13500, AT1G13540, AT1G13605, AT1G13609, AT1G13610, AT1G13630, AT1G13640, AT1G13670, AT1G13755, AT1G13830, AT1G13840, AT1G13850, AT1G13920, AT1G13930, AT1G13970, AT1G14040,
AT1G14048, AT1G14120, AT1G14160, AT1G14200, AT1G14210, AT1G14240, AT1G14250, AT1G14260, AT1G14270, AT1G14300, AT1G14330, AT1G14340, AT1G14390, AT1G14518, AT1G14580, AT1G14600, AT1G14670, AT1G14686, AT1G14710, AT1G14780, AT1G14890, AT1G14910, AT1G14930, AT1G14940, AT1G14970,
AT1G15200, AT1G15280, AT1G15290, AT1G15350, AT1G15385, AT1G15450, AT1G15530, AT1G15560, AT1G15590, AT1G15620, AT1G15670, AT1G15740, AT1G15760, AT1G15790, AT1G15850, AT1G15860, AT1G16170, AT1G16225, AT1G16270, AT1G16290, AT1G16320, AT1G16480, AT1G16489, AT1G16515, AT1G16520,
AT1G16560, AT1G16650, AT1G16680, AT1G16705, AT1G16740, AT1G16760, AT1G16770, AT1G16858, AT1G16860, AT1G16905, AT1G16940, AT1G16950, AT1G16960, AT1G17010, AT1G17030, AT1G17130, AT1G17160, AT1G17270, AT1G17300, AT1G17310, AT1G17340, AT1G17345, AT1G17400, AT1G17430, AT1G17490,
AT1G17620, AT1G17744, AT1G17780, AT1G17820, AT1G17910, AT1G17940, AT1G17960, AT1G17970, AT1G18030, AT1G18070, AT1G18120, AT1G18191, AT1G18382, AT1G18390, AT1G18410, AT1G18470, AT1G18485, AT1G18490, AT1G18610, AT1G18660, AT1G18700, AT1G18810, AT1G18960, AT1G18980, AT1G19020,
AT1G19110, AT1G19160, AT1G19170, AT1G19200, AT1G19230, AT1G19240, AT1G19260, AT1G19320, AT1G19340, AT1G19390, AT1G19415, AT1G19420, AT1G19490, AT1G19500, AT1G19540, AT1G19620, AT1G19710, AT1G19715, AT1G19720, AT1G19740, AT1G19810, AT1G19835, AT1G19840, AT1G19900, AT1G19980,
AT1G20030, AT1G20070, AT1G20100, AT1G20120, AT1G20180, AT1G20210, AT1G20230, AT1G20240, AT1G20250, AT1G20270, AT1G20280, AT1G20320, AT1G20360, AT1G20370, AT1G20490, AT1G20500, AT1G20520, AT1G20530, AT1G20540, AT1G20550, AT1G20640, AT1G20690, AT1G20720, AT1G20740, AT1G20790,
AT1G20795, AT1G20810, AT1G20920, AT1G20925, AT1G20940, AT1G20967, AT1G21000, AT1G21010, AT1G21080, AT1G21090, AT1G21220, AT1G21260, AT1G21330, AT1G21340, AT1G21400, AT1G21440, AT1G21470, AT1G21480, AT1G21500, AT1G21510, AT1G21528, AT1G21580, AT1G21630, AT1G21651, AT1G21660,
AT1G21695, AT1G21738, AT1G21790, AT1G21810, AT1G21930, AT1G21975, AT1G21990, AT1G22010, AT1G22065, AT1G22080, AT1G22100, AT1G22120, AT1G22160, AT1G22200, AT1G22230, AT1G22290, AT1G22330, AT1G22350, AT1G22420, AT1G22430, AT1G22440, AT1G22460, AT1G22470, AT1G22480, AT1G22490,
AT1G22560, AT1G22570, AT1G22580, AT1G22600, AT1G22651, AT1G22660, AT1G22670, AT1G22680, AT1G22690, AT1G22700, AT1G22750, AT1G22860, AT1G23000, AT1G23030, AT1G23040, AT1G23050, AT1G23052, AT1G23070, AT1G23120, AT1G23130, AT1G23149, AT1G23150, AT1G23160, AT1G23180, AT1G23200,
AT1G23205, AT1G23230, AT1G23250, AT1G23270, AT1G23300, AT1G23390, AT1G23410, AT1G23460, AT1G23510, AT1G23520, AT1G23530, AT1G23560, AT1G23570, AT1G23640, AT1G23710, AT1G23724, AT1G23770, AT1G23780, AT1G23830, AT1G23850, AT1G24010, AT1G24030, AT1G24062, AT1G24095, AT1G24110,
AT1G24145, AT1G24148, AT1G24212, AT1G24220, AT1G24230, AT1G24250, AT1G24320, AT1G24388, AT1G24420, AT1G24430, AT1G24485, AT1G24530, AT1G24575, AT1G24580, AT1G25240, AT1G25260, AT1G25275, AT1G25300, AT1G25320, AT1G25400, AT1G25480, AT1G25530, AT1G25550, AT1G25570, AT1G25988,
AT1G26090, AT1G26180, AT1G26190, AT1G26200, AT1G26270, AT1G26390, AT1G26400, AT1G26410, AT1G26420, AT1G26430, AT1G26450, AT1G26610, AT1G26620, AT1G26640, AT1G26680, AT1G26690, AT1G26710, AT1G26720, AT1G26730, AT1G26740, AT1G26790, AT1G26795, AT1G26800, AT1G26850, AT1G26860,
AT1G26880, AT1G26900, AT1G26911, AT1G26916, AT1G26970, AT1G26990, AT1G27000, AT1G27008, AT1G27040, AT1G27050, AT1G27070, AT1G27090, AT1G27170, AT1G27200, AT1G27213, AT1G27260, AT1G27270, AT1G27285, AT1G27290, AT1G27385, AT1G27480, AT1G27570, AT1G27595, AT1G27670, AT1G27690,
AT1G27710, AT1G27752, AT1G27850, AT1G27860, AT1G27890, AT1G27900, AT1G27930, AT1G27990, AT1G28000, AT1G28020, AT1G28030, AT1G28080, AT1G28090, AT1G28100, AT1G28120, AT1G28160, AT1G28180, AT1G28190, AT1G28260, AT1G28281, AT1G28307, AT1G28323, AT1G28327, AT1G28447, AT1G28570,
AT1G28590, AT1G28600, AT1G28610, AT1G28620, AT1G28640, AT1G28650, AT1G28660, AT1G28680, AT1G28685, AT1G28690, AT1G28700, AT1G28720, AT1G28860, AT1G29010, AT1G29020, AT1G29025, AT1G29060, AT1G29080, AT1G29090, AT1G29100, AT1G29110, AT1G29140, AT1G29160, AT1G29200, AT1G29240,
AT1G29320, AT1G29420, AT1G29430, AT1G29450, AT1G29460, AT1G29465, AT1G29475, AT1G29490, AT1G29500, AT1G29520, AT1G29560, AT1G29570, AT1G29580, AT1G29630, AT1G29640, AT1G29660, AT1G29715, AT1G29720, AT1G29730, AT1G29740, AT1G29840, AT1G30016, AT1G30050, AT1G30080, AT1G30130,
AT1G30170, AT1G30180, AT1G30190, AT1G30200, AT1G30250, AT1G30260, AT1G30282, AT1G30310, AT1G30320, AT1G30350, AT1G30440, AT1G30515, AT1G30590, AT1G30670, AT1G30700, AT1G30710, AT1G30720, AT1G30750, AT1G30757, AT1G30760, AT1G30780, AT1G30790, AT1G30795, AT1G30820, AT1G30830,
AT1G30845, AT1G30860, AT1G30910, AT1G30925, AT1G30935, AT1G30940, AT1G30945, AT1G30960, AT1G31030, AT1G31050, AT1G31072, AT1G31080, AT1G31093, AT1G31175, AT1G31240, AT1G31250, AT1G31300, AT1G31310, AT1G31319, AT1G31335, AT1G31355, AT1G31370, AT1G31390, AT1G31450, AT1G31490,
AT1G31530, AT1G31550, AT1G31620, AT1G31670, AT1G31710, AT1G31720, AT1G31730, AT1G31760, AT1G31772, AT1G31850, AT1G31870, AT1G31875, AT1G31900, AT1G31920, AT1G31935, AT1G31960, AT1G31983, AT1G31990, AT1G32030, AT1G32090, AT1G32160, AT1G32190, AT1G32250, AT1G32385, AT1G32390,
AT1G32415, AT1G32460, AT1G32470, AT1G32580, AT1G32600, AT1G32680, AT1G32690, AT1G32700, AT1G32760, AT1G32780, AT1G32820, AT1G32860, AT1G32880, AT1G32890, AT1G32910, AT1G32920, AT1G32930, AT1G32970, AT1G32975, AT1G32980, AT1G33000, AT1G33010, AT1G33020, AT1G33030, AT1G33090,
AT1G33102, AT1G33170, AT1G33220, AT1G33230, AT1G33260, AT1G33265, AT1G33290, AT1G33320, AT1G33350, AT1G33380, AT1G33415, AT1G33440, AT1G33470, AT1G33475, AT1G33490, AT1G33500, AT1G33530, AT1G33670, AT1G33700, AT1G33709, AT1G33710, AT1G33740, AT1G33750, AT1G33813, AT1G33820,
AT1G33890, AT1G33910, AT1G33925, AT1G33930, AT1G33950, AT1G33970, AT1G34030, AT1G34042, AT1G34046, AT1G34050, AT1G34060, AT1G34070, AT1G34100, AT1G34110, AT1G34160, AT1G34420, AT1G34470, AT1G34490, AT1G34500, AT1G34520, AT1G34530, AT1G34545, AT1G34570, AT1G34575, AT1G34580,
AT1G34660, AT1G35050, AT1G35120, AT1G35170, AT1G35183, AT1G35190, AT1G35200, AT1G35220, AT1G35270, AT1G35330, AT1G35333, AT1G35340, AT1G35350, AT1G35360, AT1G35370, AT1G35420, AT1G35465, AT1G35500, AT1G35535, AT1G35570, AT1G35590, AT1G35740, AT1G35760, AT1G35780, AT1G35820,
AT1G35830, AT1G35870, AT1G35900, AT1G35920, AT1G36010, AT1G36050, AT1G36070, AT1G36110, AT1G36140, AT1G36185, AT1G36190, AT1G36210, AT1G36220, AT1G36230, AT1G36260, AT1G36270, AT1G36300, AT1G36320, AT1G36360, AT1G36406, AT1G36630, AT1G36730, AT1G36732, AT1G36740, AT1G36770,
AT1G36880, AT1G36936, AT1G36940, AT1G36960, AT1G36980, AT1G37080, AT1G37095, AT1G37113, AT1G37999, AT1G38185, AT1G38430, AT1G38440, AT1G40104, AT1G40470, AT1G41755, AT1G41760, AT1G41835, AT1G41860, AT1G41880, AT1G41930, AT1G42120, AT1G42240, AT1G42300, AT1G42350, AT1G42420,
AT1G42470, AT1G42480, AT1G42580, AT1G42610, AT1G42700, AT1G42924, AT1G42960, AT1G42980, AT1G43000, AT1G43005, AT1G43010, AT1G43020, AT1G43030, AT1G43040, AT1G43171, AT1G43502, AT1G43580, AT1G43600, AT1G43610, AT1G43630, AT1G43666, AT1G43667, AT1G43730, AT1G43781, AT1G43810,
AT1G43820, AT1G43835, AT1G43886, AT1G43895, AT1G43910, AT1G43940, AT1G43980, AT1G43997, AT1G44020, AT1G44080, AT1G44120, AT1G44125, AT1G44130, AT1G44180, AT1G44382, AT1G44414, AT1G44542, AT1G44760, AT1G44790, AT1G44830, AT1G44941, AT1G44970, AT1G45010, AT1G45063, AT1G45120,
AT1G45238, AT1G45248, AT1G45545, AT1G45688, AT1G46192, AT1G46336, AT1G46696, AT1G46840, AT1G47317, AT1G47340, AT1G47350, AT1G47380, AT1G47480, AT1G47520, AT1G47530, AT1G47540, AT1G47578, AT1G47610, AT1G47625, AT1G47680, AT1G47705, AT1G47765, AT1G47770, AT1G47780, AT1G47885,
AT1G47920, AT1G47940, AT1G47946, AT1G47980, AT1G48060, AT1G48220, AT1G48230, AT1G48250, AT1G48280, AT1G48325, AT1G48400, AT1G48405, AT1G48422, AT1G48450, AT1G48510, AT1G48530, AT1G48540, AT1G48598, AT1G48610, AT1G48640, AT1G48660, AT1G48670, AT1G48730, AT1G48745, AT1G48780,
AT1G48810, AT1G48830, AT1G48840, AT1G48870, AT1G48890, AT1G48900, AT1G48950, AT1G48953, AT1G48980, AT1G49032, AT1G49050, AT1G49110, AT1G49180, AT1G49200, AT1G49210, AT1G49220, AT1G49250, AT1G49260, AT1G49280, AT1G49290, AT1G49350, AT1G49390, AT1G49405, AT1G49450, AT1G49470,
AT1G49500, AT1G49550, AT1G49560, AT1G49570, AT1G49730, AT1G49750, AT1G49832, AT1G49840, AT1G49850, AT1G49900, AT1G49960, AT1G49975, AT1G49990, AT1G50020, AT1G50040, AT1G50050, AT1G50070, AT1G50080, AT1G50100, AT1G50120, AT1G50190, AT1G50210, AT1G50220, AT1G50270, AT1G50280,
AT1G50330, AT1G50380, AT1G50390, AT1G50450, AT1G50470, AT1G50575, AT1G50580, AT1G50590, AT1G50630, AT1G50680, AT1G50720, AT1G50730, AT1G50740, AT1G50870, AT1G50930, AT1G50970, AT1G50980, AT1G51000, AT1G51035, AT1G51120, AT1G51130, AT1G51210, AT1G51230, AT1G51250, AT1G51355,
AT1G51410, AT1G51440, AT1G51520, AT1G51540, AT1G51580, AT1G51620, AT1G51650, AT1G51670, AT1G51750, AT1G51790, AT1G51802, AT1G51805, AT1G51810, AT1G51830, AT1G51840, AT1G51850, AT1G51860, AT1G51870, AT1G51890, AT1G51900, AT1G51970, AT1G51980, AT1G52000, AT1G52060, AT1G52085,
AT1G52110, AT1G52140, AT1G52190, AT1G52191, AT1G52200, AT1G52210, AT1G52315, AT1G52320, AT1G52343, AT1G52347, AT1G52360, AT1G52415, AT1G52430, AT1G52450, AT1G52460, AT1G52490, AT1G52540, AT1G52560, AT1G52615, AT1G52620, AT1G52640, AT1G52660, AT1G52680, AT1G52696, AT1G52700,
AT1G52780, AT1G52790, AT1G52800, AT1G52820, AT1G52857, AT1G52860, AT1G52910, AT1G52990, AT1G53010, AT1G53050, AT1G53070, AT1G53080, AT1G53163, AT1G53180, AT1G53250, AT1G53290, AT1G53330, AT1G53370, AT1G53430, AT1G53440, AT1G53530, AT1G53543, AT1G53550, AT1G53610, AT1G53625,
AT1G53635, AT1G53640, AT1G53660, AT1G53760, AT1G53780, AT1G53820, AT1G53930, AT1G54010, AT1G54035, AT1G54070, AT1G54095, AT1G54200, AT1G54220, AT1G54230, AT1G54280, AT1G54300, AT1G54410, AT1G54440, AT1G54550, AT1G54600, AT1G54620, AT1G54640, AT1G54730, AT1G54740, AT1G54790,
AT1G54860, AT1G54930, AT1G54950, AT1G54955, AT1G54980, AT1G55030, AT1G55035, AT1G55050, AT1G55070, AT1G55175, AT1G55210, AT1G55220, AT1G55240, AT1G55265, AT1G55270, AT1G55360, AT1G55410, AT1G55430, AT1G55440, AT1G55450, AT1G55550, AT1G55604, AT1G55615, AT1G55680, AT1G55700,
AT1G55760, AT1G55770, AT1G55790, AT1G55830, AT1G55880, AT1G55930, AT1G56030, AT1G56040, AT1G56060, AT1G56080, AT1G56090, AT1G56120, AT1G56145, AT1G56150, AT1G56210, AT1G56230, AT1G56242, AT1G56270, AT1G56300, AT1G56380, AT1G56400, AT1G56500, AT1G56555, AT1G56612, AT1G56620,
AT1G56630, AT1G56670, AT1G56675, AT1G56710, AT1G56720, AT1G57530, AT1G57540, AT1G57550, AT1G57565, AT1G57580, AT1G57600, AT1G57610, AT1G57630, AT1G57650, AT1G57690, AT1G57720, AT1G57770, AT1G57780, AT1G57790, AT1G57810, AT1G57840, AT1G57850, AT1G57860, AT1G58007, AT1G58010,
AT1G58040, AT1G58050, AT1G58055, AT1G58060, AT1G58090, AT1G58120, AT1G58122, AT1G58170, AT1G58230, AT1G58245, AT1G58280, AT1G58390, AT1G58561, AT1G58590, AT1G58602, AT1G59453, AT1G59550, AT1G59630, AT1G59660, AT1G59710, AT1G59740, AT1G59790, AT1G59850, AT1G59860, AT1G59865,
AT1G59880, AT1G59885, AT1G59920, AT1G60010, AT1G60060, AT1G60095, AT1G60110, AT1G60150, AT1G60160, AT1G60200, AT1G60240, AT1G60300, AT1G60320, AT1G60340, AT1G60380, AT1G60420, AT1G60460, AT1G60520, AT1G60525, AT1G60590, AT1G60640, AT1G60680, AT1G60700, AT1G60750, AT1G60783,
AT1G60900, AT1G60995, AT1G61050, AT1G61060, AT1G61095, AT1G61105, AT1G61180, AT1G61200, AT1G61260, AT1G61330, AT1G61350, AT1G61360, AT1G61400, AT1G61420, AT1G61440, AT1G61450, AT1G61460, AT1G61500, AT1G61540, AT1G61550, AT1G61575, AT1G61600, AT1G61610, AT1G61640, AT1G61660,
AT1G61667, AT1G61730, AT1G61740, AT1G61760, AT1G61780, AT1G61795, AT1G61840, AT1G61860, AT1G61880, AT1G61890, AT1G61930, AT1G61960, AT1G61980, AT1G62045, AT1G62090, AT1G62120, AT1G62130, AT1G62170, AT1G62181, AT1G62214, AT1G62290, AT1G62301, AT1G62320, AT1G62333, AT1G62420,
AT1G62421, AT1G62450, AT1G62480, AT1G62520, AT1G62630, AT1G62650, AT1G62660, AT1G62690, AT1G62695, AT1G62760, AT1G62780, AT1G62820, AT1G62840, AT1G62870, AT1G62880, AT1G62950, AT1G62970, AT1G62981, AT1G63010, AT1G63040, AT1G63055, AT1G63060, AT1G63100, AT1G63170, AT1G63190,
AT1G63205, AT1G63210, AT1G63220, AT1G63295, AT1G63300, AT1G63310, AT1G63340, AT1G63350, AT1G63360, AT1G63410, AT1G63420, AT1G63430, AT1G63490, AT1G63520, AT1G63530, AT1G63540, AT1G63570, AT1G63600, AT1G63630, AT1G63640, AT1G63720, AT1G63740, AT1G63750, AT1G63770, AT1G63790,
AT1G63850, AT1G63855, AT1G63920, AT1G63950, AT1G63980, AT1G64020, AT1G64035, AT1G64050, AT1G64065, AT1G64107, AT1G64140, AT1G64142, AT1G64180, AT1G64255, AT1G64270, AT1G64290, AT1G64295, AT1G64300, AT1G64355, AT1G64460, AT1G64510, AT1G64540, AT1G64600, AT1G64620, AT1G64625,
AT1G64680, AT1G64800, AT1G64830, AT1G64890, AT1G64920, AT1G65000, AT1G65010, AT1G65090, AT1G65110, AT1G65120, AT1G65130, AT1G65140, AT1G65160, AT1G65170, AT1G65200, AT1G65230, AT1G65240, AT1G65250, AT1G65295, AT1G65342, AT1G65481, AT1G65483, AT1G65484, AT1G65560, AT1G65570,
AT1G65690, AT1G65710, AT1G65780, AT1G65810, AT1G65830, AT1G65875, AT1G65920, AT1G65940, AT1G65985, AT1G65990, AT1G66010, AT1G66060, AT1G66110, AT1G66130, AT1G66180, AT1G66190, AT1G66210, AT1G66250, AT1G66290, AT1G66360, AT1G66420, AT1G66430, AT1G66450, AT1G66460, AT1G66500,
AT1G66540, AT1G66620, AT1G66660, AT1G66690, AT1G66710, AT1G66780, AT1G66800, AT1G66820, AT1G66830, AT1G66855, AT1G66860, AT1G66870, AT1G66880, AT1G66890, AT1G66900, AT1G66920, AT1G66930, AT1G66940, AT1G66990, AT1G67000, AT1G67020, AT1G67035, AT1G67050, AT1G67120, AT1G67130,
AT1G67240, AT1G67270, AT1G67310, AT1G67328, AT1G67340, AT1G67400, AT1G67410, AT1G67455, AT1G67510, AT1G67520, AT1G67570, AT1G67590, AT1G67645, AT1G67850, AT1G67855, AT1G67856, AT1G67865, AT1G67900, AT1G67910, AT1G68040, AT1G68110, AT1G68140, AT1G68200, AT1G68220, AT1G68250,
AT1G68280, AT1G68330, AT1G68350, AT1G68410, AT1G68470, AT1G68490, AT1G68500, AT1G68526, AT1G68552, AT1G68568, AT1G68620, AT1G68660, AT1G68730, AT1G68735, AT1G68780, AT1G68810, AT1G68820, AT1G68845, AT1G68850, AT1G68875, AT1G68905, AT1G68970, AT1G68980, AT1G69030, AT1G69070,
AT1G69110, AT1G69160, AT1G69190, AT1G69252, AT1G69420, AT1G69430, AT1G69460, AT1G69480, AT1G69485, AT1G69523, AT1G69550, AT1G69570, AT1G69572, AT1G69580, AT1G69630, AT1G69680, AT1G69760, AT1G69790, AT1G69818, AT1G69840, AT1G69860, AT1G69890, AT1G69910, AT1G69990, AT1G70000,
AT1G70020, AT1G70030, AT1G70110, AT1G70120, AT1G70200, AT1G70220, AT1G70250, AT1G70350, AT1G70380, AT1G70390, AT1G70400, AT1G70420, AT1G70430, AT1G70550, AT1G70600, AT1G70630, AT1G70640, AT1G70720, AT1G70750, AT1G70770, AT1G70780, AT1G70782, AT1G70820, AT1G70880, AT1G70960,
AT1G70970, AT1G71000, AT1G71015, AT1G71020, AT1G71070, AT1G71140, AT1G71250, AT1G71280, AT1G71300, AT1G71350, AT1G71360, AT1G71370, AT1G71410, AT1G71680, AT1G71690, AT1G71695, AT1G71710, AT1G71740, AT1G71940, AT1G71970, AT1G71980, AT1G72010, AT1G72090, AT1G72100, AT1G72130,
AT1G72131, AT1G72140, AT1G72180, AT1G72190, AT1G72200, AT1G72220, AT1G72230, AT1G72270, AT1G72290, AT1G72340, AT1G72410, AT1G72416, AT1G72430, AT1G72460, AT1G72480, AT1G72490, AT1G72500, AT1G72510, AT1G72590, AT1G72620, AT1G72640, AT1G72760, AT1G72780, AT1G72800, AT1G72810,
AT1G72840, AT1G72870, AT1G72920, AT1G73020, AT1G73040, AT1G73050, AT1G73160, AT1G73170, AT1G73180, AT1G73320, AT1G73340, AT1G73350, AT1G73390, AT1G73480, AT1G73490, AT1G73580, AT1G73630, AT1G73655, AT1G73710, AT1G73760, AT1G73850, AT1G73860, AT1G73875, AT1G73890, AT1G73950,
AT1G73970, AT1G74010, AT1G74240, AT1G74320, AT1G74360, AT1G74370, AT1G74410, AT1G74440, AT1G74448, AT1G74460, AT1G74530, AT1G74640, AT1G74680, AT1G74800, AT1G74820, AT1G74830, AT1G74860, AT1G74870, AT1G74910, AT1G74940, AT1G75060, AT1G75070, AT1G75090, AT1G75170, AT1G75190,
AT1G75200, AT1G75230, AT1G75260, AT1G75261, AT1G75280, AT1G75290, AT1G75370, AT1G75460, AT1G75510, AT1G75530, AT1G75550, AT1G75590, AT1G75600, AT1G75610, AT1G75640, AT1G75710, AT1G75730, AT1G75760, AT1G75800, AT1G75860, AT1G75900, AT1G75960, AT1G75980, AT1G76020, AT1G76050,
AT1G76230, AT1G76240, AT1G76250, AT1G76270, AT1G76280, AT1G76290, AT1G76360, AT1G76370, AT1G76580, AT1G76590, AT1G76600, AT1G76630, AT1G76705, AT1G76770, AT1G76780, AT1G76810, AT1G76870, AT1G76892, AT1G76920, AT1G76940, AT1G76965, AT1G76980, AT1G77010, AT1G77095, AT1G77190,
AT1G77200, AT1G77260, AT1G77280, AT1G77330, AT1G77340, AT1G77480, AT1G77500, AT1G77530, AT1G77580, AT1G77660, AT1G77730, AT1G77750, AT1G77765, AT1G77770, AT1G77790, AT1G77830, AT1G77885, AT1G77890, AT1G77930, AT1G77932, AT1G77960, AT1G78010, AT1G78030, AT1G78040, AT1G78070,
AT1G78095, AT1G78110, AT1G78140, AT1G78190, AT1G78210, AT1G78230, AT1G78280, AT1G78400, AT1G78500, AT1G78520, AT1G78620, AT1G78640, AT1G78720, AT1G78780, AT1G78820, AT1G78865, AT1G78940, AT1G78990, AT1G79030, AT1G79120, AT1G79130, AT1G79150, AT1G79170, AT1G79190, AT1G79245,
AT1G79390, AT1G79470, AT1G79480, AT1G79520, AT1G79570, AT1G79620, AT1G79630, AT1G79640, AT1G79720, AT1G79770, AT1G79890, AT1G79910, AT1G79915, AT1G80020, AT1G80040, AT1G80120, AT1G80133, AT1G80150, AT1G80250, AT1G80290, AT1G80320, AT1G80380, AT1G80450, AT1G80520, AT1G80530,
AT1G80540, AT1G80580, AT1G80620, AT1G80745, AT1G80800, AT1G80831, AT1G80850, AT1G80940, AT1G80960, AT2G01023, AT2G01031, AT2G01034, AT2G01175, AT2G01220, AT2G01275, AT2G01310, AT2G01360, AT2G01440, AT2G01460, AT2G01560, AT2G01600, AT2G01610, AT2G01640, AT2G01667, AT2G01710,
AT2G01810, AT2G01818, AT2G01840, AT2G01870, AT2G01900, AT2G01913, AT2G01920, AT2G01970, AT2G02050, AT2G02060, AT2G02170, AT2G02190, AT2G02210, AT2G02370, AT2G02400, AT2G02430, AT2G02630, AT2G02660, AT2G02720, AT2G02770, AT2G02780, AT2G02830, AT2G02880, AT2G02890, AT2G02900,
AT2G02960, AT2G03010, AT2G03100, AT2G03110, AT2G03200, AT2G03250, AT2G03270, AT2G03330, AT2G03380, AT2G03410, AT2G03460, AT2G03500, AT2G03505, AT2G03550, AT2G03610, AT2G03667, AT2G03690, AT2G03700, AT2G03740, AT2G03750, AT2G03810, AT2G03915, AT2G03958, AT2G03970, AT2G03972,
AT2G03980, AT2G04036, AT2G04039, AT2G04050, AT2G04080, AT2G04100, AT2G04110, AT2G04170, AT2G04190, AT2G04220, AT2G04250, AT2G04260, AT2G04340, AT2G04500, AT2G04510, AT2G04580, AT2G04590, AT2G04675, AT2G04760, AT2G04790, AT2G04810, AT2G04820, AT2G04850, AT2G04860, AT2G04920,
AT2G04925, AT2G04930, AT2G04940, AT2G04990, AT2G05020, AT2G05025, AT2G05030, AT2G05060, AT2G05082, AT2G05090, AT2G05110, AT2G05120, AT2G05160, AT2G05280, AT2G05294, AT2G05310, AT2G05320, AT2G05330, AT2G05340, AT2G05350, AT2G05360, AT2G05420, AT2G05430, AT2G05490, AT2G05530,
AT2G05567, AT2G05590, AT2G05635, AT2G05642, AT2G05715, AT2G05730, AT2G05750, AT2G05760, AT2G05786, AT2G05800, AT2G05812, AT2G05820, AT2G05830, AT2G05910, AT2G05920, AT2G05950, AT2G05960, AT2G05970, AT2G06025, AT2G06060, AT2G06240, AT2G06260, AT2G06490, AT2G06560, AT2G06760,
AT2G06810, AT2G06822, AT2G06840, AT2G06845, AT2G06885, AT2G06890, AT2G06908, AT2G06910, AT2G06920, AT2G06922, AT2G06930, AT2G06940, AT2G06950, AT2G06985, AT2G07020, AT2G07070, AT2G07130, AT2G07150, AT2G07213, AT2G07240, AT2G07280, AT2G07510, AT2G07530, AT2G07540, AT2G07550,
AT2G07600, AT2G07635, AT2G07640, AT2G07700, AT2G07720, AT2G07788, AT2G09795, AT2G09820, AT2G09860, AT2G09870, AT2G09956, AT2G10220, AT2G10253, AT2G10260, AT2G10265, AT2G10310, AT2G10330, AT2G10340, AT2G10430, AT2G10440, AT2G10450, AT2G10470, AT2G10520, AT2G10530, AT2G10589,
AT2G10610, AT2G10617, AT2G10710, AT2G10770, AT2G10790, AT2G10990, AT2G11010, AT2G11170, AT2G11190, AT2G11210, AT2G11220, AT2G11235, AT2G11280, AT2G11345, AT2G11350, AT2G11460, AT2G11530, AT2G11623, AT2G11640, AT2G11660, AT2G11778, AT2G11850, AT2G11891, AT2G11950, AT2G11970,
AT2G12025, AT2G12170, AT2G12320, AT2G12325, AT2G12340, AT2G12400, AT2G12461, AT2G12475, AT2G12630, AT2G12640, AT2G12646, AT2G12650, AT2G12770, AT2G12890, AT2G12960, AT2G13080, AT2G13116, AT2G13146, AT2G13150, AT2G13175, AT2G13240, AT2G13274, AT2G13310, AT2G13335, AT2G13420,
AT2G13460, AT2G13500, AT2G13580, AT2G13590, AT2G13623, AT2G13700, AT2G13705, AT2G13706, AT2G13850, AT2G13980, AT2G13990, AT2G14060, AT2G14090, AT2G14110, AT2G14180, AT2G14190, AT2G14200, AT2G14255, AT2G14370, AT2G14415, AT2G14430, AT2G14440, AT2G14500, AT2G14510, AT2G14520,
AT2G14535, AT2G14550, AT2G14590, AT2G14630, AT2G14635, AT2G14690, AT2G14700, AT2G14810, AT2G14830, AT2G14835, AT2G14840, AT2G14880, AT2G14910, AT2G14980, AT2G14990, AT2G15010, AT2G15045, AT2G15060, AT2G15120, AT2G15130, AT2G15140, AT2G15180, AT2G15185, AT2G15270, AT2G15300,
AT2G15318, AT2G15325, AT2G15327, AT2G15330, AT2G15360, AT2G15580, AT2G15630, AT2G15640, AT2G15695, AT2G15730, AT2G15740, AT2G15760, AT2G15815, AT2G15830, AT2G15840, AT2G15850, AT2G16010, AT2G16018, AT2G16050, AT2G16220, AT2G16230, AT2G16270, AT2G16300, AT2G16310, AT2G16360,
AT2G16367, AT2G16380, AT2G16385, AT2G16405, AT2G16420, AT2G16460, AT2G16520, AT2G16530, AT2G16580, AT2G16586, AT2G16592, AT2G16660, AT2G16668, AT2G16690, AT2G16710, AT2G16730, AT2G16750, AT2G16760, AT2G16800, AT2G16840, AT2G16890, AT2G16905, AT2G16960, AT2G16990, AT2G17000
